abnormal vestibular dark cell morphology
Mus musculus (genes given as human orthologs), Harmonizome dataset MPO Gene-Phenotype Associations

any structural anomaly in the nonsensory epithelial cells located above the vestibular melanocytes and adjacent to the sensory structures in the utricle and in the ampullae at the ends of each of the semicircular canals; these cells provide and maintain the high potassium ionic environment within the vestibular labyrinth and are therefore homologous to the marginal cells of the stria vascularis; they are joined to each other by tight junctions and provide a barrier between endolymph and perilymph (Mammalian Phenotype Ontology, MP_0004775)

Link: http://www.informatics.jax.org/searches/Phat.cgi?id=MP:0004775
Set type: phenotype
Association: gene-phenotype associations from phenotyping studies of knockout mice
Measurement: association by various assays depending on phenotype

Genes (1):
- LOC102723475 (potassium voltage-gated channel subfamily E regulatory subunit 1B)
